GO term: telomere maintenance via telomerase
Species: Saccharomyces cerevisiae S288C
Database: Gene Ontology annotations
Description: The maintenance of proper telomeric length by the addition of telomeric repeats by telomerase.
Identifier: GO:0007004
Synonyms: telomerase-dependent telomere maintenance
Parent terms: is a RNA-templated DNA biosynthetic process; is a telomere maintenance via telomere lengthening
Aspect: biological process
Evidence codes: IBA biological aspect of ancestor; IDA direct assay; IEA electronic annotation; IGI genetic interaction; IMP mutant phenotype; IPI physical interaction; NAS non-traceable author statement

Genes annotated directly (17):
- CDC13 (telomere-binding protein CDC13): involved in, IGI with STN1 PMID:11239396; IGI with EST1 PMID:11239396; IMP PMID:8978029
- EST1 (Est1p): involved in, NAS PMID:10506558; IDA PMID:10898986; IMP PMID:10898986; IMP PMID:8978029
- EST2 (telomerase reverse transcriptase): involved in, NAS PMID:10506558; IDA PMID:10898986; IDA PMID:15813705; IMP PMID:15813705; 2 more
- EST3 (telomerase subunit EST3): involved in, NAS PMID:10506558; IDA PMID:10898986; IMP PMID:8978029; IMP PMID:9382847; 1 more
- GAR1 (H/ACA snoRNP pseudouridylase subunit GAR1): involved in, IBA
- HEK2 (Hek2p): involved in, IMP PMID:11739741
- LCD1 (Lcd1p): involved in, IMP PMID:12181334
- OGG1 (8-oxoguanine glycosylase OGG1): involved in, IMP PMID:19942858
- RAD50 (MRX complex DNA-binding subunit): involved in, IBA
- RFA1 (replication factor A subunit protein RFA1): involved in, IPI with RFA2 PMID:2554144; IBA; IEA
- RFA2 (Rfa2p): involved in, IMP PMID:14702040
- RFA3 (Rfa3p): involved in, IPI with RFA2 PMID:2554144
- RIF2 (Rif2p): involved in, IMP PMID:9087429
- TEL2 (Tel2p): involved in, IMP PMID:8649421
- TEN1 (Ten1p): involved in, IGI with TLC1 PMID:11230140; IMP PMID:11230140
- TLC1 (ncRNA): involved in, IDA PMID:15813705; IMP PMID:15813705
- TOP3 (DNA topoisomerase 3): involved in, IMP PMID:7708702

Complexes and other annotated entities (1):
- Telomerase holoenzyme complex: involved in, NAS PMID:10506558
